Gene list: LINC02337
Species: Homo sapiens
Database: Enrichr library lncHUB lncRNA Co-Expression
Set type: genes whose expression correlates most with the named gene across public RNA-seq samples
Resource: https://amp.pharm.mssm.edu/lnchub/

Genes (100):
- PRL (prolactin)
- TFDP1 (transcription factor Dp-1)
- ARMC5 (armadillo repeat containing 5)
- FUT7 (fucosyltransferase 7)
- RBAK-RBAKDN (RBAK-RBAKDN readthrough)
- DCUN1D2 (defective in cullin neddylation 1 domain containing 2)
- PTPRCAP (protein tyrosine phosphatase receptor type C associated protein)
- NAXD (NAD(P)HX dehydratase)
- BATF (basic leucine zipper ATF-like transcription factor)
- AFF2 (ALF transcription elongation factor 2)
- KRTAP2-3 (keratin associated protein 2-3)
- C11orf98 (chromosome 11 open reading frame 98)
- ING1 (inhibitor of growth family member 1)
- CORO1A (coronin 1A)
- TNFRSF17 (TNF receptor superfamily member 17)
- PCID2 (PCI domain containing 2)
- POC1A (POC1 centriolar protein A)
- IGFLR1 (IGF like family receptor 1)
- SERPINA9 (serpin family A member 9)
- CALHM1 (calcium homeostasis modulator 1)
- CORO1B (coronin 1B)
- ZC2HC1B (zinc finger C2HC-type containing 1B)
- TFPT (TCF3 fusion partner)
- DNAJC5B (DnaJ heat shock protein family (Hsp40) member C5 beta)
- LENG1 (leukocyte receptor cluster member 1)
- MMP20 (matrix metallopeptidase 20)
- GTSF1L (gametocyte specific factor 1 like)
- SAC3D1 (SAC3 domain containing 1)
- CXCR5 (C-X-C motif chemokine receptor 5)
- RAB20 (RAB20, member RAS oncogene family)
- DTX1 (deltex E3 ubiquitin ligase 1)
- HSD17B10 (hydroxysteroid 17-beta dehydrogenase 10)
- NUDT1 (nudix hydrolase 1)
- CDC26 (cell division cycle 26)
- TRAIP (TRAF interacting protein)
- ROMO1 (reactive oxygen species modulator 1)
- SPACA7 (sperm acrosome associated 7)
- TRPM2 (transient receptor potential cation channel subfamily M member 2)
- CCDC167 (coiled-coil domain containing 167)
- YPEL1 (yippee like 1)
- RAD9A (RAD9 checkpoint clamp component A)
- SURF2 (surfeit 2)
- BORCS8-MEF2B (BORCS8-MEF2B readthrough)
- FCER2 (Fc epsilon receptor II)
- LBHD1 (LBH domain containing 1)
- CD79B (CD79b molecule)
- EBI3 (Epstein-Barr virus induced 3)
- HCST (hematopoietic cell signal transducer)
- STAG3 (STAG3 cohesin complex component)
- ASCL1 (achaete-scute family bHLH transcription factor 1)
- LIMD2 (LIM domain containing 2)
- CCDC116 (coiled-coil domain containing 116)
- ESPNL (espin like)
- SLX9 (SLX9 ribosome biogenesis factor)
- OR6B1 (olfactory receptor family 6 subfamily B member 1)
- OR2J2 (olfactory receptor family 2 subfamily J member 2)
- DNLZ (DNL-type zinc finger)
- COMMD1 (copper metabolism domain containing 1)
- TEX48 (testis expressed 48)
- FCRL3 (Fc receptor like 3)
- LTA (lymphotoxin alpha)
- IL4 (interleukin 4)
- CD27 (CD27 molecule)
- CD19 (CD19 molecule)
- CD72 (CD72 molecule)
- TMSB10 (thymosin beta 10)
- SPMIP7 (sperm microtubule inner protein 7)
- PTTG2 (pituitary tumor-transforming 2)
- MFSD2B (MFSD2 lysolipid transporter B, sphingolipid)
- TRIM42 (tripartite motif containing 42)
- TNNI3 (troponin I3, cardiac type)
- CST7 (cystatin F)
- TAS2R16 (taste 2 receptor member 16)
- OSTN (osteocrin)
- NOSIP (nitric oxide synthase interacting protein)
- ZNF784 (zinc finger protein 784)
- NDUFB11 (NADH:ubiquinone oxidoreductase subunit B11)
- TREML2 (triggering receptor expressed on myeloid cells like 2)
- MAP4K1 (mitogen-activated protein kinase kinase kinase kinase 1)
- LYL1 (LYL1 basic helix-loop-helix family member)
- POLD4 (DNA polymerase delta 4, accessory subunit)
- GPR18 (G protein-coupled receptor 18)
- WRAP53 (WD repeat containing antisense to TP53)
- SHISAL2A (shisa like 2A)
- TSLIG1 (tRNA splicing ligase complex subunit 1)
- SHLD1 (shieldin complex subunit 1)
- P2RY11 (purinergic receptor P2Y11)
- QTGAL (queuosine-tRNA galactosyltransferase)
- MEF2B (myocyte enhancer factor 2B)
- PSMC1 (proteasome 26S subunit, ATPase 1)
- NLRP11 (NLR family pyrin domain containing 11)
- TIMM8A (translocase of inner mitochondrial membrane 8A)
- SPATC1 (spermatogenesis and centriole associated 1)
- GRAP (GRB2 related adaptor protein)
- TSSC4 (tumor suppressing subtransferable candidate 4)
- HMHB1 (histocompatibility minor HB-1)
- VPREB3 (V-set pre-B cell surrogate light chain 3)
- IL40 (interleukin 40)
- RSPH9 (radial spoke head component 9)
- CD83 (CD83 molecule)
